# PMC4023701-1476-4598-13-46-S1.xls-Adjacent-specific UP-HBB

Organism: Homo sapiens
Source: Enrichr library Rummagene signatures
Set type: gene sets mined from supplementary tables of open-access papers
Resource: https://rummagene.com/

Labelled up (398):
ABCA9 ABI3BP ACTG2 ADAMTS1 ADAMTSL3 ADGRD1 ADGRL2 ADH1A ADH1B ADH1C ADIPOQ AFF3 AGTR1 AHI1 AIF1L AKAP12 AKR1C1 AKR1C2 AKR1C3 AKR1C4 AKT3 AMOTL1 ANGPTL1 ANK2 AOC3
APOD AQP1 ARHGEF25 ARMCX1 ATF3 ATP1A2 ATP2B4 B3GNT7 BCHE BEX1 BEX2 BHLHE41 BMERB1 BNC2 C1QTNF3 C1QTNF7 C7 CADM1 CADM3 CALB2 CAP2 CASQ2 CAV1 CAVIN2 CCDC50
CCDC69 CCDC80 CCL21 CCN5 CD36 CDH19 CDO1 CEBPD CFD CFH CFHR1 CFHR2 CFL2 CHRDL1 CHRNA3 CILP CLDN11 CLDN5 CLEC14A CLEC3B CLIP3 CLIP4 CLMP CLU CNN1
CNRIP1 CNTN1 COL14A1 COX7A1 CP CPED1 CPXM2 CRYAB CSRNP1 CTSG CXCL12 CXCL13 CYBRD1 CYP1B1 CYS1 CYYR1 DACT3 DCLK1 DCN DDR2 DES DHX58 DIXDC1 DNAAF9 DNAJB5
DNER DPT DTNA DUSP1 EBF1 ECM2 ECRG4 ECSCR EFEMP1 EFHD1 EFS ELAVL4 EMCN EML1 EPHA3 FABP4 FAM107A FAM13C FAM162B FBLN1 FBLN2 FBLN5 FEZ1 FGF13 FGF7
FGFR1 FHL1 FHL5 FILIP1 FLNC FLRT2 FMO2 FOXF1 FRAS1 FXYD1 FXYD6 FXYD6P3 FZD4 GALNT15 GAP43 GAS7 GATA2 GFRA1 GHR GLDN GLI3 GPC6 GPM6A GPM6B GPRASP1
GPX3 GREM2 GSTM3 GYPC HAND2 HBA1 HBA2 HERC6 HLF HOXB13 HSPB7 HSPB8 IFI44L IFIT1 IFIT1B IFIT3 IGFBP6 IGSF10 INSL5 IRAG1 ISG15 ITGA7 ITIH5 ITPR1 JAM2
JAM3 JAZF1 KANK2 KCNAB1 KCNMB1 KCNN3 KCTD12 KIAA0408 KIF26A KLF2 KRT24 L1CAM LAMA2 LDB2 LDB3 LDOC1 LEPR LGI1 LIFR LIMS2 LMO3 LMOD1 LRCH2 LRRC17 LRRFIP1
LRRN4CL LYVE1 MAB21L2 MAMDC2 MAP1B MAP2 MAP4 MASP1 MEDAG MEIS1 MEIS2 MEOX2 MFAP4 MFAP5 MGP MMRN1 MMRN2 MPDZ MRGPRF MSRB3 MTCL3 MUC4 MUSTN1 MX1 MX2
MYH11 MYL9 MYLK MYOC MYOCD NAP1L3 NAP1L5 NAV1 NBEA NCAM1 NDRG4 NEFL NEGR1 NEXN NFASC NFIC NIBAN1 NKX2-3 NLGN4X NLGN4Y NLRP1 NPR3 NPTX1 NR2F2 NRXN1
NSG2 OGN OLFM1 OLFML3 OMD OR51E2 OSR2 PALMD PAMR1 PCDH7 PCDH9 PCOLCE2 PCSK5 PDE1A PDE2A PDGFRA PDLIM3 PDZRN4 PEG3 PER1 PGM5 PHOX2B PI15 PI16 PIRT
PLAT PLIN1 PLN PLP1 PLPP3 PMP22 PODN PPP1R12B PPP1R1A PRDM6 PRDM8 PRELP PRICKLE1 PRICKLE2 PRIMA1 PRKAA2 PRPF38B PRPH PTGDS PTGIS PTGS1 PTN PTPRM PTPRS PTX3
RAI2 RASL12 RBM24 RBMS3 RBPMS2 RCAN2 RECK RELN RERG RERGL RGMA RGS2 RHOJ RIMKLB RSAD2 RSPO2 RSPO3 RTN1 RTN4 RUFY2 RUFY3 RUNX1T1 S100B S1PR1 SAMD9L
SASH1 SCG2 SCGN SCNN1G SCRG1 SEMA3G SERPINA3 SFRP1 SFRP2 SGK1 SH3BP5 SHISA3 SLC7A2 SLIT2 SLIT3 SLITRK3 SLMAP SNAP25 SNRPN SNURF SORBS1 SPARCL1 SRPX SSPN ST3GAL4
STAB1 STEAP4 SUPT20H SYNM SYNPO2 SYT11 TAC1 TAMALIN TCEAL3 TCEAL5 TCEAL7 TCIM TEK TENT5B TFPI TGFBR3 THBS1 THRB THSD7A TLL1 TMEFF2 TMEM100 TMEM255A TMEM47 TMOD2
TMTC1 TNS1 TNS2 TNXA TNXB TRPC1 TSC22D3 TSHZ3 TSPYL5 TUBB2B TWIST2 UCHL1 USP18 USP41P VCL VEGFD VIP XAF1 ZBTB16 ZBTB20 ZEB2 ZFPM2 ZNF423

Study: PMC4023701
